# decreased B cell number

Organism: Rattus norvegicus
Source: Rat Genome Database, Mammalian Phenotype annotations

fewer than normal number of cells that are formed in the bone marrow, migrate to the peripheral lymphatic system, and mature into plasma cells or memory cells; these cells are involved in humoral immunity

Genes whose perturbation gives this phenotype (4):
- Ighm: PMID:21038471
- Cd247 (Cd247 molecule): PMID:24343121
- Rag1 (recombination activating 1): PMID:23150522; PMID:23136839; PMID:23364523
- Pon1 (paraoxonase 1): PMID:30262871

Further genes annotated to more specific terms (2):
- Il2rg (interleukin 2 receptor subunit gamma)
- Rag2 (recombination activating 2)

Identifier: MP:0005017
Synonyms: decreased B cell count; decreased B lymphocyte count; decreased B-cell count; reduced B cell number; reduced B lymphocyte count
Parent terms: is a abnormal B cell number; is a decreased lymphocyte cell number
Child terms with annotated genes: decreased mature B cell number (3)
